Organism: Rattus norvegicus
Source: Alliance of Genome Resources disease annotations
Evidence codes: IEA electronic annotation

Associated genes (62):
- Abcg2 (ATP binding cassette subfamily G member 2): implicated via orthology, IEA based on ABCG2 (Hsa)
- Abcg3 (ATP-binding cassette, subfamily G (WHITE), member 3): implicated via orthology, IEA based on ABCG2 (Hsa)
- Abcg3l2 (ATP-binding cassette, subfamily G (WHITE), member 3-like 2): implicated via orthology, IEA based on ABCG2 (Hsa)
- Abcg3l4 (ATP-binding cassette, subfamily G (WHITE), member 3-like 4): implicated via orthology, IEA based on ABCG2 (Hsa)
- Abl1 (ABL proto-oncogene 1, non-receptor tyrosine kinase): implicated via orthology, IEA based on ABL1 (Hsa)
- Aicda (activation-induced cytidine deaminase): marker via orthology, IEA based on AICDA (Hsa)
- Akr1c1 (aldo-keto reductase family 1, member C1): implicated via orthology, IEA based on AKR1C3 (Hsa)
- Akr1c12l1 (aldo-keto reductase family 1, member C12-like 1): implicated via orthology, IEA based on AKR1C3 (Hsa)
- Akr1c13 (aldo-keto reductase family 1, member C13): implicated via orthology, IEA based on AKR1C3 (Hsa)
- Akr1c14 (aldo-keto reductase family 1, member C14): implicated via orthology, IEA based on AKR1C3 (Hsa)
- Akr1c19 (aldo-keto reductase family 1, member C19): implicated via orthology, IEA based on AKR1C3 (Hsa)
- Akr1c3 (aldo-keto reductase family 1, member C3): implicated via orthology, IEA based on AKR1C3 (Hsa)
- Akr1c3l1 (aldo-keto reductase family 1 member C3-like 1): implicated via orthology, IEA based on AKR1C3 (Hsa)
- Apoe (apolipoprotein E): implicated via orthology, IEA based on APOE (Hsa)
- Bcl11a (BCL11 transcription factor A): implicated via orthology, IEA based on BCL11A (Hsa)
- Bcl2 (BCL2, apoptosis regulator): implicated via orthology, IEA based on BCL2 (Hsa)
- Brd2 (bromodomain containing 2): implicated via orthology, IEA based on BRD2 (Hsa)
- Btk (Bruton tyrosine kinase): implicated via orthology, IEA based on BTK (Hsa)
- Cbl (Cbl proto-oncogene): implicated via orthology, IEA based on CBL (Hsa) | marker via orthology, IEA based on CBL (Hsa)
- Ccdc50 (coiled-coil domain containing 50): implicated via orthology, IEA based on CCDC50 (Hsa)
- Cd40 (CD40 molecule): implicated via orthology, IEA based on CD40 (Hsa)
- Cd40lg (CD40 ligand): implicated via orthology, IEA based on CD40LG (Hsa)
- Cd79b (CD79b molecule): marker via orthology, IEA based on CD79B (Hsa)
- Cd86 (CD86 molecule): marker via orthology, IEA based on CD86 (Hsa)
- Cdkn2a (cyclin-dependent kinase inhibitor 2A): implicated via orthology, IEA based on CDKN2A (Hsa)
- Cdkn2b (cyclin-dependent kinase inhibitor 2B): implicated via orthology, IEA based on CDKN2A (Hsa)
- Ctla4 (cytotoxic T-lymphocyte-associated protein 4): marker via orthology, IEA based on CTLA4 (Hsa)
- Cyp3a2 (cytochrome P450, family 3, subfamily a, polypeptide 2): implicated via orthology, IEA based on CYP3A5 (Hsa)
- Cyp3a23-3a1 (cytochrome P450, family 3, subfamily a, polypeptide 23-polypeptide 1): implicated via orthology, IEA based on CYP3A5 (Hsa)
- Cyp3a9 (cytochrome P450, family 3, subfamily a, polypeptide 9): implicated via orthology, IEA based on CYP3A5 (Hsa)
- Dkc1 (dyskerin pseudouridine synthase 1): marker via orthology, IEA based on DKC1 (Hsa)
- Dnmt3b (DNA methyltransferase 3 beta): marker via orthology, IEA based on DNMT3B (Hsa)
- Ercc2 (ERCC excision repair 2, TFIIH core complex helicase subunit): implicated via orthology, IEA based on ERCC2 (Hsa)
- F13a1 (coagulation factor XIII A1 chain): marker via orthology, IEA based on F13A1 (Hsa)
- F3 (coagulation factor III, tissue factor): implicated via orthology, IEA based on F3 (Hsa)
- Fas (Fas cell surface death receptor): marker via orthology, IEA based on FAS (Hsa)
- Fcgr3a (Fc gamma receptor 3A): implicated via orthology, IEA based on FCGR3A (Hsa)
- Flt3 (Fms related receptor tyrosine kinase 3): marker via orthology, IEA based on FLT3 (Hsa)
- Gnas (GNAS complex locus): implicated via orthology, IEA based on GNAS (Hsa)
- Icam1 (intercellular adhesion molecule 1): marker via orthology, IEA based on ICAM1 (Hsa)
- Ifng (interferon gamma): implicated via orthology, IEA based on IFNG (Hsa)
- Ikzf1 (IKAROS family zinc finger 1): implicated via orthology, IEA based on IKZF1 (Hsa)
- Il10 (interleukin 10): marker via orthology, IEA based on IL10 (Hsa) | implicated via orthology, IEA based on IL10 (Hsa)
- Il1a (interleukin 1 alpha): implicated via orthology, IEA based on IL1A (Hsa)
- Il1b (interleukin 1 beta): marker via orthology, IEA based on IL1B (Hsa) | implicated via orthology, IEA based on IL1B (Hsa)
- Il1rn (interleukin 1 receptor antagonist): marker via orthology, IEA based on IL1RN (Hsa)
- Il6 (interleukin 6): marker via orthology, IEA based on IL6 (Hsa)
- Irf4 (interferon regulatory factor 4): marker via orthology, IEA based on IRF4 (Hsa)
- Ms4a1 (membrane spanning 4-domains A1): implicated via orthology, IEA based on MS4A1 (Hsa)
- Myb (MYB proto-oncogene, transcription factor): marker via orthology, IEA based on MYB (Hsa)
- Pecam1 (platelet and endothelial cell adhesion molecule 1): marker via orthology, IEA based on PECAM1 (Hsa)
- Pramef12 (PRAME family member 12): marker via orthology, IEA based on PRAME (Hsa)
- Pramex1 (PRAME like, X-linked 1): marker via orthology, IEA based on PRAME (Hsa)
- Stat5a (signal transducer and activator of transcription 5A): marker via orthology, IEA based on STAT5A (Hsa)
- Tert (telomerase reverse transcriptase): marker via orthology, IEA based on TERT (Hsa)
- Tfpi (tissue factor pathway inhibitor): implicated via orthology, IEA based on TFPI (Hsa)
- Thbd (thrombomodulin): marker via orthology, IEA based on THBD (Hsa)
- Tnf (tumor necrosis factor): marker via orthology, IEA based on TNF (Hsa)
- Tnfrsf10b (TNF receptor superfamily member 10b): implicated via orthology, IEA based on TNFRSF10A (Hsa)
- Tnfsf13 (TNF superfamily member 13): implicated via orthology, IEA based on TNFSF13 (Hsa)
- Tp53 (tumor protein p53): implicated via orthology, IEA based on TP53 (Hsa)
- Xrcc1 (X-ray repair cross complementing 1): implicated via orthology, IEA based on XRCC1 (Hsa)

Disease: B-lymphoblastic leukemia/lymphoma
A B-cell acute lymphoblastic leukemia that is characterized by the presence of too many B-cell lymphoblasts in the blood and bone marrow.
Identifier: DOID:0080630
Synonyms: acute pre-B-cell leukemia; B-ALL; B-cell leukemia; B-cell leukemias; B-cell lymphocytic leukemia; B-cell lymphocytic leukemias
Parent terms: is a B-cell acute lymphoblastic leukemia; is a B-cell lymphoma
